Phenotype: resistance to chemicals: decreased (sodium(1+))
Species: Saccharomyces cerevisiae S288C
Database: Saccharomyces Genome Database phenotype annotations
Parent terms: is a resistance to chemicals: decreased

Genes whose perturbation gives this phenotype (2):
- HXT3 (hexose transporter HXT3): unspecified, classical genetics, media contained 400 mM Na+ and 2 mM K+ PMID:9447989
- CRZ1 (DNA-binding transcription factor CRZ1): null, classical genetics PMID:9407036
